Organism: Homo sapiens
Source: Harmonizome dataset Pathway Commons Protein-Protein Interactions
Set type: interacting protein
Association: protein-protein associations from low-throughput or high-throughput protein-protein interaction data
Measurement: association by data aggregation

Genes (5):
E2F1, EGLN3, RAP1A, RASGRP3, VHL

Gene list: DGKI
diacylglycerol kinase, iota. This gene is a member of the type IV diacylglycerol kinase subfamily. Diacylglycerol kinases regulate the intracellular concentration of diacylglycerol through its phosphorylation, producing phosphatidic acid. The specific role of the enzyme encoded by this gene is undetermined, however, it may play a crucial role in the production of phosphatidic acid in the retina or in recessive forms of retinal degeneration. [provided by RefSeq, Jul 2008] (NCBI Entrez Gene Database, 9162)
Link: http://www.ncbi.nlm.nih.gov/gene/9162
